Organism: Homo sapiens
Source: Human Phenotype Ontology gene annotations

Genes with this phenotype in their diseases (97):
- TRA2B (transformer 2 beta homolog): Ramond-Elliott neurodevelopmental syndrome (OMIM:621421, 1/1)
- SALL1 (spalt like transcription factor 1): Townes-Brocks syndrome 1 (OMIM:107480)
- NBN (nibrin): Nijmegen breakage syndrome (OMIM:251260, 5/11)
- FBXW11 (F-box and WD repeat domain containing 11): neurodevelopmental, jaw, eye, and digital syndrome (OMIM:618914, 2/7)
- KMT2B (lysine methyltransferase 2B): intellectual developmental disorder, autosomal dominant 68 (OMIM:619934, 3/9)
- KCNJ5 (potassium inwardly rectifying channel subfamily J member 5): Andersen-Tawil syndrome (ORPHA:37553, occasional)
- NSD1 (nuclear receptor binding SET domain protein 1): Sotos syndrome (ORPHA:821, very rare)
- KMT2A (lysine methyltransferase 2A): Wiedemann-Steiner syndrome (OMIM:605130, 4/11)
- CEP55 (centrosomal protein 55): multinucleated neurons-anhydramnios-renal dysplasia-cerebellar hypoplasia-hydranencephaly syndrome (OMIM:236500)
- SATB1 (SATB homeobox 1): KOHLSCHUTTER-TONZ SYNDROME-LIKE (OMIM:619229, 2/25)
- PIGY (phosphatidylinositol glycan anchor biosynthesis class Y): hyperphosphatasia with impaired intellectual development syndrome 6 (OMIM:616809, 2/2)
- KCTD1 (potassium channel tetramerization domain containing 1): scalp-ear-nipple syndrome (OMIM:181270)
- RAD21 (RAD21 cohesin complex component): Cornelia de Lange syndrome 4 (OMIM:614701, 2/2)
- FGFR2 (fibroblast growth factor receptor 2): Jackson-Weiss syndrome (OMIM:123150, 2/6); Jackson-Weiss syndrome (ORPHA:1540, occasional)
- BMP2 (bone morphogenetic protein 2): brachydactyly type A2 (OMIM:112600)
- CERT1 (ceramide transporter 1): intellectual disability, autosomal dominant 34 (OMIM:616351, 1/3)
- MYCN (MYCN proto-oncogene, bHLH transcription factor): Feingold syndrome type 1 (OMIM:164280, 57/77); Feingold syndrome type 1 (ORPHA:391641, frequent)
- SLC12A2 (solute carrier family 12 member 2): Kilquist syndrome (OMIM:619080, 1/1)
- NEDD4L (NEDD4 like E3 ubiquitin protein ligase): periventricular nodular heterotopia 7 (OMIM:617201, 5/7)
- MYRF (myelin regulatory factor): cardiac-urogenital syndrome (OMIM:618280, 1/2)
- H4C9 (H4 clustered histone 9): Tessadori-Van Haaften neurodevelopmental syndrome 4 (OMIM:619951, 1/3)
- SMC3 (structural maintenance of chromosomes 3): Cornelia de Lange syndrome 3 (OMIM:610759, 2/2)
- POLR3A (RNA polymerase III subunit A): Wiedemann-Rautenstrauch syndrome (ORPHA:3455, occasional)
- CNTNAP1 (contactin associated protein 1): congenital hypomyelinating neuropathy 3 (OMIM:618186, 1/3)
- LRRC8C (leucine rich repeat containing 8 VRAC subunit C): telangiectasia, impaired intellectual development, microcephaly, metaphyseal dysplasia, eye abnormalities, and short stature (OMIM:621056, 1/2)
- UBE2A (ubiquitin conjugating enzyme E2 A): intellectual developmental disorder, X-linked, syndromic, Nascimento type (OMIM:300860, 1/5)
- TRIO (trio Rho guanine nucleotide exchange factor): intellectual developmental disorder, autosomal dominant 44, with microcephaly (OMIM:617061, 1/15); Micrognathia-recurrent infections-behavioral abnormalities-mild intellectual disability syndrome (ORPHA:476126, frequent)
- BCOR (BCL6 corepressor): Oculofaciocardiodental syndrome (ORPHA:2712, frequent); microphthalmia, syndromic 2 (OMIM:300166, 5/11)
- TBX15 (T-box transcription factor 15): pelviscapular dysplasia (OMIM:260660)
- AP1G1 (adaptor related protein complex 1 subunit gamma 1): Usmani-Riazuddin syndrome, autosomal dominant (OMIM:619467, 1/7)
- LMBR1 (limb development membrane protein 1): syndactyly type 4 (OMIM:186200)
- PLAAT3 (phospholipase A and acyltransferase 3): lipodystrophy, familial partial, type 9 (OMIM:620683, 1/7)
- PHIP (PHIP subunit of CUL4-Ring ligase complex): PHIP-related behavioral problems-intellectual disability-obesity-dysmorphic features syndrome (ORPHA:589905, occasional)
- CNOT2 (CCR4-NOT transcription complex subunit 2): intellectual developmental disorder with nasal speech, dysmorphic facies, and variable skeletal anomalies (OMIM:618608, 1/4)
- SLC12A6 (solute carrier family 12 member 6): agenesis of the corpus callosum with peripheral neuropathy (OMIM:218000)
- NIPBL (NIPBL cohesin loading factor): Cornelia de Lange syndrome 1 (OMIM:122470)
- IL11RA (interleukin 11 receptor subunit alpha): craniosynostosis and dental anomalies (OMIM:614188, 3/3)
- MAN1B1 (mannosidase alpha class 1B member 1): MAN1B1-CDG (ORPHA:397941, very rare)
- IFT172 (intraflagellar transport 172): Bardet-Biedl syndrome 20 (OMIM:619471, 1/2)
- ITPR1 (inositol 1,4,5-trisphosphate receptor type 1): spinocerebellar ataxia type 29 (OMIM:117360, 1/1)
- CTCF (CCCTC-binding factor): CTCF-related neurodevelopmental disorder (ORPHA:363611, occasional)
- SOX5 (SRY-box transcription factor 5): Developmental and speech delay due to SOX5 deficiency (ORPHA:313892, frequent)
- RBPJ (recombination signal binding protein for immunoglobulin kappa J region): Adams-Oliver syndrome 3 (OMIM:614814, 1/6)
- IFT43 (intraflagellar transport 43): short-rib thoracic dysplasia 18 with polydactyly (OMIM:617866, 1/2); cranioectodermal dysplasia 3 (OMIM:614099, 1/2)
- CLCF1 (cardiotrophin like cytokine factor 1): cold-induced sweating syndrome 2 (OMIM:610313, 1/1)
- SYT1 (synaptotagmin 1): Infantile hypotonia-oculomotor anomalies-hyperkinetic movements-developmental delay syndrome (ORPHA:522077, occasional)
- MED25 (mediator complex subunit 25): congenital cataract-microcephaly-nevus flammeus simplex-severe intellectual disability syndrome (OMIM:616449, 3/5); Basel-Vanagaite-Smirin-Yosef syndrome (ORPHA:464738, occasional)
- ARMC9 (armadillo repeat containing 9): Joubert syndrome 30 (OMIM:617622, 1/11)
- SCARF2 (scavenger receptor class F member 2): Van den Ende-Gupta syndrome (ORPHA:2460, frequent)
- TXNL4A (thioredoxin like 4A): choanal atresia-hearing loss-cardiac defects-craniofacial dysmorphism syndrome (OMIM:608572)
- KCNJ2 (potassium inwardly rectifying channel subfamily J member 2): Andersen-Tawil syndrome (ORPHA:37553, occasional)
- BBS7 (Bardet-Biedl syndrome 7): Bardet-Biedl syndrome 7 (OMIM:615984, 2/2)
- CDC45 (cell division cycle 45): Meier-Gorlin syndrome 7 (OMIM:617063, 1/15)
- DDX6 (DEAD-box helicase 6): intellectual developmental disorder with impaired language and dysmorphic facies (OMIM:618653, 1/4)
- ALDH1A2 (aldehyde dehydrogenase 1 family member A2): diaphragmatic hernia 4, with cardiovascular defects (OMIM:620025, 1/3)
- MEF2C (myocyte enhancer factor 2C): neurodevelopmental disorder with hypotonia, stereotypic hand movements, and impaired language (OMIM:613443, 2/6)
- TP63 (tumor protein p63): ankyloblepharon-ectodermal defects-cleft lip/palate syndrome (OMIM:106260)
- TRMT5 (tRNA methyltransferase 5): combined oxidative phosphorylation defect type 26 (OMIM:616539, 1/2)
- BMPR1B (bone morphogenetic protein receptor type 1B): brachydactyly type A2 (OMIM:112600)
- TTI2 (TELO2 interacting protein 2): Severe intellectual disability-short stature-behavioral abnormalities-facial dysmorphism syndrome (ORPHA:391307, occasional)
- RAI1 (retinoic acid induced 1): PMP22-RAI1 contiguous gene duplication syndrome (ORPHA:477817, occasional)
- MEIS2 (Meis homeobox 2): cardiac malformation, cleft lip/palate, microcephaly, and digital anomalies (OMIM:600987, 1/1)
- NOG (noggin): multiple synostoses syndrome 1 (OMIM:186500)
- FDFT1 (farnesyl-diphosphate farnesyltransferase 1): squalene synthase deficiency (OMIM:618156, 2/3)
- FGFR1 (fibroblast growth factor receptor 1): Jackson-Weiss syndrome (OMIM:123150, 2/6)
- RALA (RAS like proto-oncogene A): Hiatt-Neu-Cooper neurodevelopmental syndrome (OMIM:619311, 2/6)
- KDM5A (lysine demethylase 5A): El Hayek-Chahrour neurodevelopmental disorder (OMIM:620820, 1/9)
- GDF5 (growth differentiation factor 5): brachydactyly type A2 (OMIM:112600)
- CSGALNACT1 (chondroitin sulfate N-acetylgalactosaminyltransferase 1): skeletal dysplasia, mild, with joint laxity and advanced bone age (OMIM:618870, 2/2)
- DHCR7 (7-dehydrocholesterol reductase): Smith-Lemli-Opitz syndrome (ORPHA:818, very frequent); Smith-Lemli-Opitz syndrome (OMIM:270400, 3/3)
- PUF60 (poly(U) binding splicing factor 60): Intellectual disability-cardiac anomalies-short stature-joint laxity syndrome (ORPHA:508498, occasional)
- DDX11 (DEAD/H-box helicase 11): Warsaw breakage syndrome (OMIM:613398, 1/1)
- TM2D3 (TM2 domain containing 3): neurocardiorenal malformation syndrome (OMIM:621379, 1/1)
- ARCN1 (archain 1 coat protein complex I subunit delta): short stature, rhizomelic, with microcephaly, micrognathia, and developmental delay (OMIM:617164)
- WDPCP (WD repeat containing planar cell polarity effector): heart defect - tongue hamartoma - polysyndactyly syndrome (OMIM:217085, 1/1)
- TBCK (TBC1 domain containing kinase): TBCK-related encephalopathy-severe hypotonia-craniofacial dysmorphism syndrome (ORPHA:488632, very rare)
- SIK3 (SIK family kinase 3): spondyloepimetaphyseal dysplasia, Krakow type (OMIM:618162, 2/2)
- ADNP (activity dependent neuroprotector homeobox): Helsmoortel-Van der Aa syndrome (ORPHA:404448, very rare)
- PSMD12 (proteasome 26S subunit, non-ATPase 12): Stankiewicz-Isidor syndrome (OMIM:617516, 3/6)
- SMAD4 (SMAD family member 4): Myhre syndrome (OMIM:139210)
- JKAMP (JNK1/MAPK8 associated membrane protein): neurodevelopmental disorder with seizures and impaired intellectual and language development (OMIM:621533, 1/1)
- JARID2 (jumonji and AT-rich interaction domain containing 2): developmental delay with variable intellectual disability and dysmorphic facies (OMIM:620098, 1/16)
- TAF4 (TATA-box binding protein associated factor 4): intellectual developmental disorder, autosomal dominant 73 (OMIM:620450, 1/1)
- STAG1 (STAG1 cohesin complex component): STAG1-related intellectual disability-facial dysmorphism-gastroesophageal reflux syndrome (ORPHA:502434, occasional)
- MAPRE2 (microtubule associated protein RP/EB family member 2): skin creases, congenital symmetric circumferential, 2 (OMIM:616734, 1/4)
- ZMIZ1 (zinc finger MIZ-type containing 1): neurodevelopmental disorder with dysmorphic facies and distal skeletal anomalies (OMIM:618659)
- HEPHL1 (hephaestin like 1): pili torti-developmental delay-neurological abnormalities syndrome (OMIM:261990, 1/1)
- SHANK3 (SH3 and multiple ankyrin repeat domains 3): Phelan-McDermid syndrome (OMIM:606232, frequent)
- APC2 (APC regulator of Wnt signaling pathway 2): Sotos syndrome (ORPHA:821, very rare)
- GNE (glucosamine (UDP-N-acetyl)-2-epimerase/N-acetylmannosamine kinase): sialuria (OMIM:269921); Sialuria (ORPHA:3166, very frequent)
- BHLHA9 (basic helix-loop-helix family member a9): Mesoaxial synostotic syndactyly with phalangeal reduction (ORPHA:157801, very frequent)
- HOXD13 (homeobox D13): Syndactyly type 5 (ORPHA:93406, frequent)
- MAB21L2 (mab-21 like 2): colobomatous microphthalmia-rhizomelic dysplasia syndrome (OMIM:615877, 1/6)
- EBP (EBP cholestenol delta-isomerase): MEND syndrome (ORPHA:401973, frequent); MEND syndrome (OMIM:300960)
- SHMT2 (serine hydroxymethyltransferase 2): neurodevelopmental disorder with cardiomyopathy, spasticity, and brain abnormalities (OMIM:619121, 3/5)
- PDE6D (phosphodiesterase 6D): Joubert syndrome 22 (OMIM:615665, 1/3)
- RNU6ATAC (RNA, U6atac small nuclear): Mendez-Johnson immunoneurologic syndrome (OMIM:621585, 1/1)

Phenotype: 2-3 toe syndactyly
Syndactyly with fusion of toes two and three.
Identifier: HP:0004691
Synonyms: 2-3 syndactyly of feet; 2-3 toe soft tissue syndactyly; 2-3 toes syndactyly; partial or complete syndactyly 2nd-3rd toes; Syndactyly of second and third toes; Toe syndactyly, 2-3
Parent terms: is a Toe syndactyly
